Organism: Mus musculus
Source: Gene Ontology annotations
Aspect: biological process
Evidence codes: IBA biological aspect of ancestor; ISO sequence orthology

Genes annotated directly (1):
- Mthfsl (5, 10-methenyltetrahydrofolate synthetase-like): involved in, ISO

Shown not to apply (1):
- Pm20d2 (peptidase M20 domain containing 2): involved in, IBA

GO term: folic acid catabolic process
The chemical reactions and pathways resulting in the breakdown of folic acid, pteroylglutamic acid.
Identifier: GO:0046657
Synonyms: folate catabolic process; folate catabolism; folic acid breakdown; folic acid catabolism; folic acid degradation; vitamin B9 catabolic process
Parent terms: is a folic acid-containing compound catabolic process; is a water-soluble vitamin catabolic process; is a dicarboxylic acid catabolic process; is a folic acid metabolic process
